# future prosencephalon neural crest

Organism: Mus musculus
Source: Alliance of Genome Resources curated wild-type expression
Aspect: anatomical structure

Genes expressed here (3):
- Sox10 (SRY (sex determining region Y)-box 10): (TS13, RNA in situ) PMID:12086465
- Adh7 (alcohol dehydrogenase 7 (class IV), mu or sigma polypeptide): (TS12, RNA in situ) PMID:8621625
- Itga4 (integrin alpha 4): (TS13, immunohistochemistry) PMID:9758701

Identifier: EMAPA:16147
Parent terms: is a future brain neural crest; part of future prosencephalon neural fold
